Organism: Homo sapiens
Source: Probes & Drugs

Targets (6):
- HDAC1 (histone deacetylase 1): cellular pActivity 6.1
- HDAC2 (histone deacetylase 2): cellular pActivity 7.08
- HDAC3 (histone deacetylase 3): cellular pActivity 6.1
- HDAC6 (histone deacetylase 6): cellular pActivity 6.67
- HDAC8 (histone deacetylase 8): biochemical pActivity 5.13
- NCOR2 (nuclear receptor corepressor 2): cellular pActivity 7.22

Compound: PD134120
